# transcription factor TFIIA complex

Organism: Candida albicans SC5314
Source: Gene Ontology annotations
Aspect: cellular component
Evidence codes: IBA biological aspect of ancestor

A component of the transcription machinery of RNA Polymerase II. In humans, TFIIA is a heterotrimer composed of an alpha (P35), beta (P19) and gamma subunits (P12).

Genes annotated directly (2):
- CAALFM_C403090WA (transcription initiation factor IIA large subunit): part of, IBA
- TOA2 (transcription initiation factor IIA subunit gamma): part of, IBA

Identifier: GO:0005672
Parent terms: is a RNA polymerase II transcription regulator complex; part of RNA polymerase II, holoenzyme
